positive regulation of epidermal growth factor receptor signaling pathway (GO:0045742)
Mus musculus, miEAA, GO Annotations indirect mature

microRNAs (50):
mmu-miR-1188-5p, mmu-miR-1192, mmu-miR-1194, mmu-miR-125b-1-3p, mmu-miR-1264-3p, mmu-miR-132-3p, mmu-miR-136-5p, mmu-miR-149-5p, mmu-miR-15a-5p, mmu-miR-17-5p, mmu-miR-199a-3p, mmu-miR-199b-3p, mmu-miR-204-5p, mmu-miR-212-3p, mmu-miR-216a-5p, mmu-miR-21a-5p, mmu-miR-24-3p, mmu-miR-26a-5p, mmu-miR-298-5p, mmu-miR-301b-3p, mmu-miR-3072-3p, mmu-miR-30e-5p, mmu-miR-3102-5p, mmu-miR-3106-5p, mmu-miR-3108-5p,
mmu-miR-320-3p, mmu-miR-323-5p, mmu-miR-338-5p, mmu-miR-340-5p, mmu-miR-344d-3p, mmu-miR-344e-3p, mmu-miR-3471, mmu-miR-34b-5p, mmu-miR-362-5p, mmu-miR-369-3p, mmu-miR-374b-5p, mmu-miR-410-3p, mmu-miR-466q, mmu-miR-493-3p, mmu-miR-495-3p, mmu-miR-503-5p, mmu-miR-5098, mmu-miR-546, mmu-miR-582-5p, mmu-miR-666-3p, mmu-miR-709, mmu-miR-713, mmu-miR-758-3p, mmu-miR-7b-5p, mmu-miR-876-5p
